Long thorax
Homo sapiens, Human Phenotype Ontology gene annotations

Increased inferior to superior extent of the thorax.

Identifier: HP:0100818
Synonyms: Long rib cage
Parent terms: is a Enlarged thorax

Genes with this phenotype in their diseases (8):
- BCOR (BCL6 corepressor): Microphthalmia, Lenz type (ORPHA:568, occasional)
- INTU (inturned planar cell polarity protein): short-rib thoracic dysplasia 20 with polydactyly (OMIM:617925)
- KAT6A (lysine acetyltransferase 6A): autosomal dominant intellectual disability-craniofacial anomalies-cardiac defects syndrome (OMIM:616268, 5/5)
- NAA10 (N-alpha-acetyltransferase 10, NatA catalytic subunit): Microphthalmia, Lenz type (ORPHA:568, occasional)
- PCGF2 (polycomb group ring finger 2): turnpenny-fry syndrome (OMIM:618371)
- PRKACA (protein kinase cAMP-activated catalytic subunit alpha): cardioacrofacial dysplasia 1 (OMIM:619142, 2/3)
- PRKACB (protein kinase cAMP-activated catalytic subunit beta): cardioacrofacial dysplasia 2 (OMIM:619143, 2/4)
- TRPV4 (transient receptor potential cation channel subfamily V member 4): Metatropic dysplasia (ORPHA:2635, very frequent)
